Organism: Homo sapiens
Source: miEAA, miRWalk GO mature

microRNAs (30):
- hsa-miR-375-3p
- hsa-let-7b-5p
- hsa-miR-361-5p
- hsa-miR-196a-5p
- hsa-miR-93-5p
- hsa-miR-30a-5p
- hsa-miR-192-5p
- hsa-miR-16-5p
- hsa-miR-98-5p
- hsa-miR-125b-5p
- hsa-miR-320a-3p
- hsa-miR-21-5p
- hsa-miR-484
- hsa-miR-32-5p
- hsa-miR-193b-3p
- hsa-miR-9-5p
- hsa-miR-92a-3p
- hsa-miR-26b-5p
- hsa-miR-335-5p
- hsa-miR-331-3p
- hsa-miR-215-5p
- hsa-miR-3615
- hsa-miR-34a-5p
- hsa-miR-186-5p
- hsa-miR-1-3p
- hsa-miR-1229-3p
- hsa-miR-376a-5p
- hsa-miR-132-3p
- hsa-miR-124-3p
- hsa-miR-340-5p

microRNA set: GO0050896 response to stimulus
